Organism: Drosophila melanogaster
Source: Gene Ontology annotations
Aspect: biological process
Evidence codes: IMP mutant phenotype

Genes annotated directly (1):
- Catsup (Catecholamines up): involved in, IMP PMID:10471719

Further genes annotated to more specific terms (2):
- Dysb (Dysbindin)
- Torsin (torsin)

GO term: regulation of catecholamine metabolic process
Any process that modulates the frequency, rate or extent of the chemical reactions and pathways involving catecholamines.
Identifier: GO:0042069
Synonyms: regulation of catecholamine metabolism
Parent terms: is a regulation of amine metabolic process; is a regulation of primary metabolic process
Regulates: regulates catecholamine metabolic process
Child terms with annotated genes: regulation of dopamine metabolic process (2)
